Organism: Homo sapiens
Source: Enrichr library Cancer Cell Line Encyclopedia
Set type: genes highly expressed in a cancer cell line relative to other lines
Resource: https://portals.broadinstitute.org/ccle/home

Genes (248):
NLRP6, KCNAB1, CHST13, HS3ST2, MVB12B, TNFSF14, XK, SPART-AS1, CAGE1, CSF3R, CD33, CLEC12B, CXCR2, CEBPE, ZNF76, HCST, FUT7, RENBP, LAIR1, MAN2B1, CRTAM, C8G, LOC283888, LOC100130691, CTSG,
CAB39L, UCN, HOXA11, MNDA, CCDC136, ART3, IL31RA, KLKB1, RNASE3, CCL23, FCER1G, SIGLEC17P, GLO1, CAMKV, FCN1, PLPPR3, C8B, IGSF10, LOC283050, MS4A3, LOC100506848, KCNMB1, LOC100507520, FAM187B, ZNF473CR,
P2RX1, LAMB2P1, SPG21, PIWIL4, LOC285692, APOBR, NREP, ATP8B4, PRKCB, ITGB2, KLC4, WBP2NL, LYST, TRPC2, MYO1G, C1orf162, OLIG1, SIGLEC7, KRT2, LOC151174, PDK1, STAR, LRRC18, CNTNAP4, PRAM1,
ANKRD35, AIF1, HAR1A, KCNAB2, LAMP5, FLJ41484, RETN, LIPT1, CDADC1, GRIP1, RIN3, PHKA2, TNN, MS4A7, TIPE2, RFX2, IL40, CCDC54, SIGLEC6, C3orf80, PTH, SIRPB2, LOC100507557, MYO7A, MAPK14,
CARD9, PNPLA1, CEACAM4, HS1BP3, KCNJ5-AS1, DOK2, TPSAB1, NCKAP1L, LILRA2, MROCKI, MYO1F, INSRR, TBXAS1, TFEC, CD4, FCGR3B, DEF6, COX8C, FCER2, TYROBP, PARVG, LOC100506012, PRTN3, DENND3, ATP2B3,
HRC, GARIN6, TASL, AZU1, CCL5, ZNF438, ITPKA, GANC, IRF5, SLC22A16, CD300LF, C5orf47, SIGLEC5, CST7, CLEC12A, NKG7, F13A1, SIRPD, KLRF1, RNASE2CP, CPNE9, CLEC2B, HOXA13, LST1, CLEC5A,
PCBP3, LOC100132618, SH3GL1P2, LILRB2, DPEP2, LOC100507190, PSTPIP1, SLC39A3, LOC100507642, LOC283663, CD93, AFF2, ZNF536, MEIS1, ZNF449, MINAR1, SRF, PROK2, CYSLTR1, RNASE2, TREML4, SUCNR1, LRRC63, GFI1, GPR183,
FBXO10, HAL, QTGAL, FANCE, OPRL1, LRMDA, LOC285084, SLC25A12, ADGRA2, PDYN, CD69, WFDC1, SETDB2, HOXA11-AS, TMEM229B, NFAM1, NAA80, HTRA4, TMEM255B, CLECL1, EIF4E3, CLTCL1, AOAH, TMEM163, SKIC8,
LRRC3, TGM5, TNFSF13B, PLEK, SDS, SLC26A9, ACSS1, SPATA12, AARS2, LOC100506882, CLYBL, ANXA2R, MAD1L1, OSCAR, CCDC22, HCK, C2, KCNN2, BTK, CYP46A1, CCNA1, L3MBTL1, MCEMP1, TRERF1, LGALS12,
NXF3, IZUMO1, VENTX, RGS18, TMEM266, KCNJ1, COLQ, KBTBD11, ST20-AS1, SPAG6, FAM170B, LYL1, LOC100506914, ELANE, FLRT1, DNAJB8-AS1, TREX2, RAB37, TBXA2R, PARP16, MARCO, MS4A4A, ARMH1

Set: U937 HAEMATOPOIETIC AND LYMPHOID TISSUE
